Set: MAZ
Organism: Homo sapiens
Source: Harmonizome dataset ENCODE Transcription Factor Targets (part 2 of 4)
Set type: transcription factor
Association: target gene-transcription factor associations by binding of transcription factor near transcription start site of gene
Measurement: transcription factor DNA-binding by ChIP-seq
MYC-associated zinc finger protein (purine-binding transcription factor).  (NCBI Entrez Gene Database, 4150)
Link: http://www.ncbi.nlm.nih.gov/gene/4150

Genes, continued:
BAZ1B, EGLN2, GJB1, DUSP8, IFT43, MCM6, MLLT1, GTF3C6, IL22RA2, NT5C3B, NAT16, GNB2, CREB5, BTG3, ERBB3, NFATC4, HCCS, CCDC42, MIR3917, CCAR2, ARL13B, CDC23, EPS8L3, HSPD1, ALOXE3,
GSTM3, FPGT, CARD8-AS1, PAGE5, APOBEC3F, HACE1, WASHC3, HOXA7, BAALC-AS2, NT5DC3, CRACR2A, ALG10B, APOBEC3H, GPATCH2, ASPG, ESRP2, LARGE2, DMGDH, KIF3A, ASCL4, MRPS33, SACK1F, MYO1B, ATP6V1A, GAS1,
KIF4A, CDC42BPB, PCDHGB7, KCNH5, MORN1, ELOVL1, DNMT3L, COL6A3, NR5A2, FAM186A, ITGA2, ARL4C, ELOVL4, FBXO7, JMJD7, PLCB3, FAT1, PLEKHG1, NCAPD3, NOMO3, CRYAA, OXCT1, BEND6, CSAD, LINC00226,
DYRK2, HPS3, OCSTAMP, POU3F1, ALX1, COPS8, ARMC10, NTNG2, PIANP, UTP4, ATP5ME, NGDN, APOL2, HSPB2, COL9A2, KIF7, CTSL, KDM6B, NCOA3, CLDN15, B3GALNT2, LTA4H, VMA22, PPIL1, LHFPL4,
NPHP3-AS1, FOXG1, HLA-DMB, BBS4, DRC9, ACVR1C, DOCK1, GIPC1, PDIK1L, CSNK1G3, CLECL1, FOXH1, DGKQ, PHLPP1, CALHM1, ARMCX6, SIRAL1, OAZ2, NOG, MTMR9, ANAPC4, CDC73, NOM1, CHST14, CCNP,
SPMIP5, CDC6, ASGR1, CDK5R1, CCDC117, BOLA3, EPS8L2, ARFGEF3, INTS4P1, LOC145783, BORCS5, LFNG, OR10A6, BRPF3, PAX9, AKAP5, FBRSL1, GIN1, EIF4E, NEAT1, NOL3, KCNE3, FBXO2, GXYLT2, MIR4540,
MAP3K10, FOLR2, SLC60A1, IL10RB, PNN, LST1, ARHGEF18, KCNB1, MRPS28, GABARAP, FIGN, PGLYRP1, DCLRE1B, PIWIL4, IRF1, ATP8B2, KDM4C, ERCC3, H2BC14, DNM3, H2BC10, ICE2, AFDN, MGC2889, MIR4520-1,
CCDC148, LOC100130950, CMTM3, GTPBP3, NMUR1, POU3F2, CRBN, ITGB7, FATE1, UTP25, ARHGAP30, NECAB3, TRIR, LTN1, MIR3679, LOH12CR2, CALML4, MYOM3, CNOT2, CAPZB, FUT4, PML, CDK19, MRPS22, NUDT19,
ITPR2, LAMA5, MPEG1, NUP58, MED31, GPHA2, EXOC4, DHODH, GLIS1, PPA2, HROB, INAVA, MAPRE1, MCM3AP-AS1, DOCK11, KCTD13, BCL2L1, DTYMK, MPZL2, BTBD6, PABPC1, ANO8, BPI, CHST6, ENG,
ECHDC1, PIK3R3, FUT1, CCDC144CP, MORC1, APCDD1, CMA1, KIF24, GPR176, CUL7, BIRC3, FLJ22184, CGB2, ADAMTSL2, PHACTR1, PIGY, MIR3613, ACHE, MRPL47, MPI, BBS2, FGF14-IT1, DAXX, APEX1, OCA2,
PGBD1, PPCS, AQP7, CHST4, MAP3K21, MYBL1, PMEL, WASHC2A, NFYA, GCOM1, FCHSD1, PDZD8, GMPS, MIR3141, MPC2, GATA6, NMNAT2, FBXO6, KLHL6, KLHL23, ASGR2, ABCD1, MEN1, FAM199X, POMT1,
MIR3939, CASP7, BRD2, MYCBPAP, GPRC5A, MTF2, PKP4, FBXO25, GTF3C5, AP3D1, BCKDK, HEPH, HACD3, NCOA6, MAP1LC3A, ACTL6A, MOAP1, MESD, MYADML, CLRN2, OCRL, ETV7, EIF3F, BSPRY, GDF9,
ACSM4, PHB2, GEMIN6, GNL1, MIR3928, ARAP1, LOC100288842, ANOS1, FSIP1, COPS7B, DRC2, MIR93, LMNTD2, CLPTM1, KCNE5, DNAJC27-AS1, FBXO44, CD24, PAOX, MIR320B1, HEXIM2, AGPAT2, NRXN1, MEF2A, CXADR,
CTSD, BLTP2, CDK16, PON3, NEURL4, FAM219A, IZUMO1, LOC100506548, MPHOSPH10, MIR646HG, CLIP4, MIR3132, FGR, GXYLT1, AP1S3, MIR1250, HAAO, PDCD1, COL5A3, IGSF21, DCP1A, DPY30, COL27A1, DNASE2, CCDC112,
MAPK12, CADM2, CSPG4, MSI1, LUZP6, CILP, FLJ21408, CREBZF, IQGAP1, MIR23A, CHRNB1, NUF2, OR52N2, B4GALT5, PA2G4, EFCAB13, BKGD, TEDC1, PBX4, LOC554206, GPR35, CORO1A, ORAI2, KRT8, CEP55,
MIR484, CCL24, FBXW4, PPCDC, KCNJ8, MIR4442, CNTNAP1, PPIEL, LOC100507557, KLHL5, CBX4, CTF1, DNAH14, NDRG2, MED4, GNRHR2, ITGAE, IKZF3, ATAD3A, HBZ, CDRT15P3, ASRGL1, MPP7, FAM225B, MIR4469,
CLK2, MICAL3, GPAT4, METTL2B, ARHGAP5, EDC4, NELFE, ESYT1, NELFB, ENKD1, MIR942, MIR670, CAMSAP3, LSM1, PLP2, CHST15, NAA15, LEMD2, LRRC3, LSM6, LOC100130093, H4C16, NAALADL1, PARD3B, PER3,
AIDA, NAPSB, PLK3, IFIH1, CDA, EPB41L4A, MAPK15, CLN5, KLF8, FAM124A, DUSP3, KLRC4-KLRK1, MIR23B, PLAG1, PARP9, DBX1, DERL3, DNAH11, CCT6B, EIF2AK1, GPX6, NPL, NDUFAF1, CRTAP, CRYL1,
ATP8A1, MIR4761, ITGB4, EID2, MIR1252, GALNT7, MAMSTR, ACY3, FA2H, IVNS1ABP, KRTAP5-5, GLS2, ATG10, EEIG2, MRFAP1, EHBP1, POLR2J3, COL3A1, LINGO1, LAMC1, LOC100130700, MIR4716, MATN3, PDGFA, C14orf180,
FOXC2, EVL, METRNL, CCNDBP1, CYP24A1, MIR22HG, PIGR, AP1S1, CCDC174, MIR338, OGFOD1, PLEKHA4, EPB41, CHAC1, ANAPC16, MAPKAPK3, JPT1, SLF2, PKP3, OR8B8, LITAF, BMP8B, C6orf132, COPA, LRRC14,
HSD17B11, PACRGL, ASAP1, MARCHF9, ALK, MIR376C, PLAUR, CD274, EIF2A, ALDH3A1, ENSA, NECAP2, COG7, GATM, HNRNPF, ARMC2, H1-0, COX7A2L, A4GNT, MAP3K4, CEACAM8, LOC100507053, LYSMD4, NT5C2, ANKRD30BL,
ERH, MIR9-3, KLHL9, DEMA1, ALDH3A2, HMX2, MIR3655, AARS1, GNG5, HRC, FTX, MIR148A, NDUFB3, KIAA1671, CLEC16A, MRPL53, CD68, GOLGA7B, CCDC178, NSMCE4A, GALC, DDX24, MIR632, DNAJB8-AS1, DIAPH3,
FAM171A1, AVPR2, PBX3, AKAP9, HFE, DHX38, CHGA, EDF1, FKBP1A-SDCBP2, CIRSR, LONRF1, CLCN5, HEMK2, ID2, LOXL3, EOLA1, GPR146, CENPC, H3-4, LOC100128593, CENPH, COX7A2, MKNK1, MATCAP2, VPS26C,
HK2, INTS3, DES, HS3ST2, CYBRD1, ADCY5, CCDC97, NEUROD4, PAQR7, LOC100506207, GRWD1, CYB561, FBLIM1, PNPLA8, ME1, PMM2, POLR2B, ANKRD12, CACNA2D4, LYRM4, SOFU1, DDIAS, CFAP95, FOXP4, IKZF4,
FAM204A, NBPF10, MSLN, P4HTM, IL36R, MRPL36, ASPNAT, BEX2, DKKL1, MYL5, H2BC12, ENOPH1, INTS9, FIZ1, DALRD3, HARS1, CRAMP1, LOC100129046, PAQR5, NAPA, GOLGA5, NCEH1, HOXB7, NRROS, DPY19L2P2,
NDC80, GAPVD1, GLB1L, GCM2, CYREN, HDAC4, CYLD, EXPH5, HCG18, FBXO28, ITLN2, BASP1P1, COMMD10, CGRRF1, CDK5RAP3, NRP1, GON4L, CCDC85C, B3GALT4, C6orf89, HIKESHI, EBF3, PEX39, PPAN, DCHS1,
LOC100506713, LMBR1, MGMT, MIR4726, FTLP10, MAFF, CD300LG, DIMT1, AIP, LAT, PIERCE1, MOB3C, MIR4706, CLDN2, ADGRB2, HOXB3, NME2, GLP1R, FZD9, EIF2B5, HSPBAP1, C2orf81, GGA2, BEND5, PGAP2,
ATXN2L, LOC100128239, MIR320C1, PAG1, PAQR3, PFDN6, PPIF, CFAP221, NEK11, LINC00523, LCMT2, BHLHE41, KMT2D, LOC100288181, ANKRD9, LOC339593, H2BC7, LOC155060, PDLIM3, ASPH, DENND5A, MCCC2, DNAJB3P, FOXA1, MASP2,
CCDC30, LRRK1, CFAP184, NRON, NAA16, POLR2L, NUDT13, CATSPERT, LRRC25, MEP1A, FES, CPD, ALKBH3, NES, BBIP1, RIOX1, ARFGAP1, CD69, C12orf57, SPRING1, GRAMD1C, GPRIN2, MSI2, CALCA, LOC730101,
NDUFB4, DLL3, LOC652276, LTAP1, METRN, EXOC1, PPP1R12A, GFER, ADO, OSTC, MIR4523, PLEKHG2, LAGE3, HEG1, PIGA, ABAT, EIF3G, PARP6, FITM2, PCDH12, MAGEH1, COL4A6, RIMOC1, CELA3A, LOC100190940,
CTPS2, MAP6D1, OSGIN2, APOC4-APOC2, FSCN2, HMGN5, HS3ST6, NKAIN3, FAM221A, MIR497HG, LASP1, LINC00235, HELB, HBE1, CAPS, MYADM, ARID1A, INPP5F, LOC285847, ARC, CTDSP2, CDCA8, ISCA1, FZD3, CAPN9,
DIXDC1, ATOH8, MTURN, KPNA1, CHFR, DOCK3, ACTR3C, GPRIN1, POU2AF3, CALR3, GPR33, HEMGN, CDH2, GIMAP6, CAMK2D, ACBD7, LRATD1, ENTPD6, ELMOD3, BOLA2, CNTN4, ACTG1, MATN1, C1orf174, KLHDC8B,
H2AC13, PANK1, MIR1205, CLDN1, ANAPC13, LOC646938, AUP1, KCNJ10, GSTA4, DECR2, ELMOD2, BHMT2, FAM174A, COLGALT1, PCYOX1L, CCR1, MIR181A2HG, CACNG6, HMG20A, NPM3, MLLT6, BMPER, GABPB2, OR2C1, NAP1L1,
LTBP2, LCOR, PALB2, FABP6, DYNLT1, CRYBB1, APAF1, CUX1, FAM156A, DDX59, BCOR, MTERF4, EZR, CAMSAP2, ASIC4, MIR155, KAT14, LSAMP, APC, IGF2, SACK1A, FAM168B, CTNNA2, CORO2A, BSX,
AQP6, ASB6, BOD1, PLAGL2, EWSR1, NDUFA9, DNAJC25-GNG10, ABHD18, GUCA2A, CIMIP6, NUDT11, ADAM28, CNTFR, ARSI, NR0B2, FBXL21P, EXOC6B, ACYP2, CCNA2, C1QTNF9B, RUMY1, CD5, MYBPC2, POU2F1, ANXA2P2,
BLTP1, C1RL-AS1, PFKFB4, LTB4R2, IRF5, HSPB8, KANSL1L, OGDHL, GPS2, ANKRD65, ALKBH2, LAMTOR1, CDH16, CIBAR1-DT, CDC27, CDKN2D, ARFGAP3, CERS1, KIFC2, MIR4687, LOC100130691, LPP-AS2, NALF2, AJUBA, PDE8A,
NEK8, BCAP29, LINC00244, CYP4V2, IRAK1, DPP8, JHY, C6orf136, GRM6, NAA20, FAM227B, PRXL2B, CLDN7, EYA4, LOC100132735, ANXA4, ESR2, CDKN2A, LINC00160, KBTBD8, KRT79, PLEKHA8P1, ASH1L, CDIN1, SAXO6,
C16orf86, INSYN2B, OR52A5, MUS81, ATP6V0E2, PIGN, DIAPH2, LOC256880, CYS1, CSK, CCNYL1, AMN1, KCTD5, KIAA0040, DSG2, WDR97, ABCA3, GFPT1, KRTAP10-4, ATP6V1D, DOK6, ADGRF2P, HAP1, FZD1, CEACAM16,
HYAL1, PHYKPL, CES5AP1, SLC67A2, AMD1, FAM86C1P, MOSMO, IL20RA, RAB5IF, DOCK8-AS1, PABIR3, PES1, CHAMP1, NOMO1, NVL, PITPNA, NSG2, KRI1, NCKAP5L, FHOD3, POLR3K, PKD1, CALM2, LOC388553, BCRP2,
CYTH1, ANKRD44, FDFT1, PLEKHO2, LOC728613, ICA1, CACNG8, GLI1, ALKBH6, PDPR, BTBD17, KDM3A, GSE1, NMU, GNE, MIR3935, KLHDC10, H2AC16, NDUFA6, LRRC4C, LRRC4, FAXC, HIPK1, MDK, DNAJC3,
ATP5MF-PTCD1, DDX50, H4C4, CMC1, MIR4285, ZNF473CR, PLIN5, AKAP19, POLD3, DSEL, EEPD1, GZF1, CLOCK, DPH2, LOC389332, CHRM5, ENDOV, CEBPA, EGR1, LHX2, CGB1, NOS3, MIR99B, NSUN6, MYZAP,
ACVR2B, LINC00115, DRC3, FKBP7, LPXN, MMUT, PAF1, CSGALNACT1, DOK7, MSRA, LOC643542, H3C4, C1orf50, ARHGAP26, HNRNPH2, JPH2, EFHB, CST9, MED10, ARPC1A, SLC60A2, CXCL16, FAM78B, DLX4, CMTM6,
LY75, GCNT4, FADS1, JAGN1, NIFK, PPARGC1A, APOL5, ARPIN, GMPPB, MIR100, NF1, PIK3CB, FAXDC2, C2CD3, PCDHGA6, PJA2, C21orf58, ADH1A, GUCY2EP, IFRD1, POR, MREG, PPP1R13B, NICOL1, AOC2,
CENPE, ELN, C22orf15, AIFM1, DST, ATP5MF, CTSB, ADGRB3, CFI, HECTD1, NTN3, GLTP, KAZN, NUP42, MRPL51, NOX5, NRL, GIMAP5, ACKR3, CEP97, EPB41L3, EMC6, HSPA5, EAF2, ARHGAP10,
BEX5, EPHA1, MCAT, LARP6, MIR374B, FAM3B, LY6E, MYCL, DARS2, MAGOH, ERCC6L, GYPA, CTBP1-DT, KCTD6, DUSP21, FBXL13, HCFC1, COLGALT2, DACT3, FARS2, FAM167A, NPAT, MIR1908, ASAH2B, EVA1C,
CTPS1, LAT2, MRPS16, INPP5D, ADCK2, CELSR3, ACOX3, CENPP, LOC150776, CGB7, MIR3936HG, PIGW, FHIP1B, GPR65, KIRREL2, LOC374443, BRF2, CEP41, BOD1L1, EIF4ENIF1, HSPA9, GOLM2, FGF11, FTCDNL1, CD82,
DSCR8, OLIG2, POLD1, BRWD1, ENTPD2, POP4, PIM3, LOC728084, MRPL41, DNAJC16, LYNX1, CYP46A1, ADD2, LOC100268168, NDUFS2, RIGI, GPR148, DNAJC25, ERC1, FAM53C, AGR2, ECSIT, EIF4EBP3, ITIH5, IGF2R,
PGRMC2, P3H1, MIR1257, G3BP2, CEBPB, CA14, PCF11, CHMP6, PDCD2L, DRD1, FADD, CCDC71L, MIR4766, GABRA4, MIR100HG, SAMTOR, CFAP126, GJA1, CCT6A2P, EEF1AKMT3, FAM174C, IFT57, MALSU1, ESR1, PDGFRL,
ARTN, LOC100507377, HGF, CD38, CASTOR3P, NIT2, NHSL3, ABCG1, AUNIP, GPAT3, DCTN1, ABHD17A, CHTF8, PLCL1, CARMIL1, CAPN5, PPP1R1A, HDGF, HOXD8, CLCN6, POU2AF1, MS4A1, DLX2, DNAJB1, OCEL1,
EED, H4C6, EXOC3, EZH1, HDGFL3, CCDC82, MTNAP1, OC90, KBTBD7, COX18, BLOC1S6, RAMAC, CYBA, MSL3, PLA1A, B4GALT1, CRPPA, NR4A2, BCLAF3, FOXJ2, ATL3, CDK17, MIR4280, ISM2, MIR3656,
ILK, E2F7, CLDN3, MIR425, KIF5A, CACNA1B, GINS1, LIPC, FLNC, MOCS3, NOS1, DZANK1, CCDC121, GIT1, ITSN1, PKN3, MFAP2, ADAMTSL4, PEX14, POM121, MRPS6, BNIP3L, LYSMD1, AP4S1, CST2,
GJB3, BARHL2, H2AZ1, PHF21B, AARS2, OPN1SW, KDELR3, LYRM1, ETS2, CNOT6L, DMWD, LINC00240, HABP4, LOC100287042, KIAA1549, LNPEP, FEM1B, IRX4, NNT, PLIN2, EPHX4, MIR589, MFSD1, NOL6, DPH5,
ANKRD46, NOL11, ABCA2, AK8, COX16, KIT, ABHD10, GLE1, MYORG, GCA, ATOX1, ALKBH4, CIMIP2C, PIP5K1A, HCCAT5, PARVA, NPPA, PDIA4, CENPA, HID1, LGALS8-AS1, GPR135, EBLN2, MOB4, HS6ST1,
GPR78, GBA1LP, CEP57, FOXO6, FOXRED2, MAP3K7CL, LOXL4, PLEKHH1, PPM1A, MEGF10, GRAMD1A, MEF2D, HIVEP3, MIR424, MRPL35, PAQR6, BAX, MEGF6, LOC284798, MIMS1, LOC100507634, FRMD6, ATP13A3, APLP1, MIR4754,
ELMO3, NAP1L2, INTU, ABI3, RETREG1, AK3, DUSP18, EXD3, GORASP2, ATP2C1, PIGB, FBXO42, EFNA4, PLSCR1, CFAP77, FAM110C, FRMD3, METTL22, PCDHB2, MAP1B, PHKG2, LPCAT3, MIOX, MISO1, CORIN,
EFS, GOPC, FPR3, GSN, NOP58, CDV3, CHEK1, KLK13, MIR548C, CREB3L4, CLPB, BNIP2, CCDC89, PPIL4, GYPC, FERMT1, COMMD9, NACAD, ATP5PF, GGH, MAFB, APOC3, CBFB, PLA2G6, GNA14,
ABHD1, MIR3687-1, ALG1, DENND1A, IGFBP3, FAM138E, GLYATL1, DHX57, ZNF22-AS1, CHEK2, FAM149B1, ARK2N, DUS4L, NOCT, MSRB2, MIR92B, ATP6V0CP3, NUP50, C11ORF48, CYB5A, DNAJC5B, RTL6, TMEM272, A1BG-AS1, MELTF,
ATE1, EPS15L1, GPT2, GATD3, MAGEA8, OLFML3, PACRG, DISC1, PEAR1, ABHD12, NEIL1, ILF3, AMDHD1, CHD1L, FASTKD3, CLDND2, NDUFA5, PITX1, MICALL1, LOC100506474, NMRAL1, EGOT, GNG7, KLHL2, DPP4,
CABLES2, BCL2L13, DCK, ESS2, ISG20, COQ2, PIK3CA, C9orf40, LTBP3, NRN1L, B9D2, PDE4A, FLJ36000, MAT1A, H2AC14, ABR, DDX25, BRD3OS, CCDC85A, MASP1, FAF2, PLCXD1, PPP1R12B, CD37, MAZ,
GBP6, HLA-L, CTTN, CBLL1, DUSP19, CROCCP2, LOC100287015, MIR132, DIP2C, HSPA13, MIR4757, HBG1, CSHL1, MYO9B, ALDH18A1, CCDC180, FMO4, PHB1, PDE5A, COL4A3, DCUN1D1, PINX1, PHC3, ABHD4, MANBAL,
HSD17B2, PIH1D2, MATR3, ERMN, POLG, LHFPL5, FAM193A, PPP1CA, IGFBP7, IGF2BP2, CCDC24, MIRLET7E, ALDH3B1, CENPS-CORT, FNDC9, GSTM2, ACADM, INMT, NT5DC2, LZTFL1, SNHG28, ATP6V1B2, NMRAL2P, H1-7, BNIP1,
GLRX3, NBEAL1, MIR4733, CABP1, MIR4653, CDC25A, FLOT2, KCTD8, LAMA2, ITIH3, CCR5, BRAP, GPR137, MRAP2, HELZ, GPR174, HOXD4, GBA1, B4GALNT4, MAP3K9, FUCA1, ENPP2, MIR26A2, DLX1, FAM110B,
LRRC58, LCN2, CNP, MIR4734, AGO2, GLO1, DSCC1, GJC3, GFOD1, MIR196B, EDEM3, POLR3GL, MTRF1L, EMP3, OGFRL1, MTMR6, PLPP7, COQ8B, ARAF, COL5A1, CH25H, ATXN3, ABHD13, C1orf115, LMTK3,
MIR4429, GAL3ST1, HJV, KIF13A, DNAJB11, FAF1, MAPRE2, HIC1, AMPD2, MIR1179, ARHGEF17, PDPK1, LGALS17A, ANTXR1, MIR423, BAIAP3, MROH6, CFP, KIAA0753, MIR223, MYH7B, PLLP, HERC3, LOC100129083, MIR3193,
MRPL24, CMTR1, MIR4276, MIR1538, GTF2F2, APCS, CES1, MDGA1, MYBPHL, KIF2A, NSUN2, TAFA4, MAPK8IP1, LUZP2, PARVB, C17orf75, NRIP3, LINC00163, BGN, LPL, H3C10, TLNRD1, PCOLCE2, FBLN5, MARS2,
IARS2, LIPA, DUSP13B, PNPLA1, ITFG1, FSCN3, MIR138-1, CFAP20DC, ADCYAP1, NT5DC1, IMMP1L, ARHGAP1, ANK2, AGBL3, GOLGA2, CFAP410, DHTKD1, ACTA2, NAA40, NEK1, AIG1, HES6, PLEK2, NFAT5, IL17D,
ELK1, AQP4, CLEC11A, CDKN2AIP, CD40, IL32, JUP, PET100, CTU1, GPIHBP1, ARL15, GPATCH3, PISD, MIR345, GPR161, MIR219A1, NUP133, POLR2J, ELF4, MGC45800, GIMAP3P, ALG13, CNIH2, CALB1, MIR3620,
MED6, IKZF2, ADAM22, ARHGAP25, GTF2H2C, GMFG, DCTD, NIPSNAP3B, LOC100131655, KCNN3, GIPC3, PLA2G12B, PLEKHA5, HES7, PLEKHM3, MROH8, LDHA, IST1, CHIC1, EPO, JUND, CNR2, GPX1, LOC100506023, C1orf226,
FLJ45513, PLPPR3, KCTD7, MIR451B, LIMK1, CTNNAL1, ATP2B4, EFCAB11, FIP1L1, LOC642846, C5orf52, HPD, FN3K, KMT2A, PDCL3, HLA-DOB, CEACAM5, CDIPT, HLA-A, CBX3, H2AJ, ACOT13, IP6K3, ESYT3, CASC2,
LONP2, C9orf85, C1QB, IL9R, LINC01465, CACNB4, GTPBP1, INPP5K, NXT1, NUDT8, MIR4479, COPS5, AACS, HRCT1, GLUL, GDAP1, HOTTIP, ACSM5, DHX58, GLB1, BTC, ATMIN, MIR1245B, PCIF1, FBXW11,
CHMP4C, JAML, KHNYN, ALS2, CENPB, GPHRA, MORN2, LOC389765, ACADVL, CA5A, EAPP, KIAA0232, CCNQP1, IPO13, PGBD2, CCN2, LINC02909, EPB41L2, NFKBIE, MIR4453, GRM2, BACH1, MIR18A, PERM1, MIR3618,
FOXP1, MIR548Z, CALB2, CCNY, HAGHL, MRPL9, ABITRAM, IL1RAP, OR52N1, MED17, MIRLET7A3, FKBP1A, LOC100132077, NDUFS1, POLR3E, LYAR, CASP8, DNAJA1, ANGPTL4, ATR, AMHR2, FGD3, ENOSF1, MYL6, NR5A1,
NKX3-1, IKZF1, MED28, H2AZ2, AMFR, OR8G5, LOC100289361, ERICH1, NFU1, ARMC5, DEDD2, PKP2, GALNT1, GPN2, PAQR9, EXOSC5, C1orf74, BTBD1, CPED1, ARID4B, PAXBP1, CRYBA2, CDH12, CPNE1, APOA1,
MIR4740, INKA1, ARNT2, ASIC1, LIN7A, FAM89A, PARP8, ACTMAP, CARD19, OPTN, COMMD5, NADSYN1, GPC4, DGAT2L6, ALG12, GTF3C1, KLF12, B3GNT8, GLRX5, H4C5, PLPPR4, GRK4, MRGPRE, DCAKD, CD2BP2,
CXCR5, EIF5A2, CBFA2T3, LOC257396, KATNB1, HOTAIR, APOL1, ALG1L1P, DORIP1, NFXL1, MALAT1, HGD, PNMA2, FBL, BTN1A1, FOS, NKD1, NAT10, CHRNA10, AHSP, FLII, IK, FKTN, PDCL, ETV1,
KIF6, HSDL2, JPT2, POP5, MIR375, PMF1, PLXNA3, HBEGF, GP1BB, GATA2, POLI, ANO5, PLTP, MIR4673, CMC2, GARIN5A, MTM1, BCKDHA, ILDR1, DENND11, EPB41L5, EBP, HLA-G, KIF19, ABCE1,
PDZD11, MAPK10, LAMTOR3, CHADL, MIR2392, EMC4, FAM225A, MIR7-3, C6orf118, NYAP1, LIN7B, AAA1, POLDIP3, AFAP1L2, COX19, ATRNL1, INVS, GEMIN8, OGFOD3, INTS15, FAM13A, MAPKAP1, ATG16L1, CCKBR, C20orf144,
CFAP97, DNAJC21, CBL, MRPL12, C3orf49, GALNT11, CBLN1, NTNG1, IFI35, GTSF1, MAN2C1, DHX29, DYNC1LI1, BOLA3-DT, C1RL, CCNT1, CCT2, CIRBP-AS1, LIG4, GLG1, CPAP, MIR19B1, DOK1, KLC4, MIR4519,
DNAJB4, AIMP1, GSDME, ARMCX4, FXR1, CCT3, A2ML1, MTA3, FAM194C, DSTYK, PLEKHA6, ECPAS, BICDL3P, ICAM1, CCDC92, BCL9L, MIR96, IFT46, DUSP12, NOLC1, DCAF13, ARL5B, METTL25, EVI2A, COL11A1,
FHIP2A, FRS2, MIS12, DESI2, MRPL34, ARSK, MAP1A, KLF5, SELENOH, ATP1A3, IQCE, MCU, B3GALT2, AXDND1, MAEA, LOC100507564, CHRM4, DGCR2, COMMD3, ARHGEF28, MELTF-AS1, INO80E, MSMO1, ATP9A, ARHGAP9,
DNAJC7, MGAT1, GPC6, BUD31, AKAP13, CCNJL, LOC100505782, PITX2, MGAT5B, MTX3, GPT, HLTF, GTPBP4, BCL3, EGFEM1P, ADRM1, MMP23B, DCAF4, ARFGEF2, DMRT1, NOL4L, PDHB, MIRLET7B, IER5L, MIR1469,
DNAAF3, MIR4492, GRK3, VPS50, OLFML2A, HSF2, CREBL2, BLOC1S2, MSH2, HOXC4, CFAP206, HYI, CDH1, GRIPAP1, CDCA3, DAGLB, LILRA2, PCNX1, ARF4, HRAS, ENO1-AS1, DTNBP1, P2RY2, IFT20, ADAT1,
ANK3, CTR9, ZFTRAF1, KCNQ5, ANKRD13B, CENPW, MIR3913-1, MIR26B, AQP11, LENG8, LRRC8D, IQUB, LOC100288846, PDZD9, DMAP1, C1QTNF4, OCM, HIBCH, NUFIP1, BZW2, KLB, CAB39, HACL2, CLCN2, NAMPT,
METTL8, MBD3, ALG5, LOC100506368, CTSC, DOK4, DDAH1, NR1H3, ATP6V1F, FMNL1, GFM1, MYBPH, CHID1, ADGRG3, DSN1, FBXO3, BST2, CEP135, FMN2, GJA10, CDK6, ODF4, COX6A2, MAF1, PPP1R15B,
NUTM1, ADD1, HDAC6, NDUFB6, CORO7-PAM16, KRTAP7-1, H2AC21, RELCH, FAM20C, KIAA0586, FAAH, LCN15, AHI1, HS3ST3B1, LNP1, MIR591, KIF3C, LOC100130872, ANAPC11, MIR4792, OR10W1, PPIA, BATF, ETFA, CHRNA6,
PAICS, LOC339874, HLCS, CCT8L2, ICAM4, FASTK, LCA5, DDA1, PLIN4, INSL6, FKBP11, ADAMTS2, PLXNC1, NHSL1, LRRC1, CADM1, PAFAH2, FLJ45079, CBR3, CPNE7, CACNA1S, NDUFS5, IRF2BP2, CYFIP2, NCDN,
MARCKSL1, MXD3, CATSPERE, CBLC, ARHGEF16, ADCY4, MYOCD, OR5B12, PCSK7, CASP9, ATG3, NKRF, HOXA11-AS, LOC283332, KCNN4, IHH, MIR4795, LINC00525, C5orf24, GALT, MIR3142, EEFSEC, CNPPD1, MAP3K12, BBX,
LHX4, C19orf12, MIR4777, HERC1, MYRF-AS1, FANCL, LOC100505658, HMGB2, HDHD5, GLI3, MAP2K4, LOC100129518, ELF5, HCFC1R1, HTR7P1, GHR, ACSL5, HOXB9, COX17, DPY19L4, DNAL1, NEDD1, HOXA10, COX20, NUDT12,
PIEZO1, ADCK5, HEY2, ATL2, JMJD8, MIR150, DTX3L, OR11L1, CACNG3, CEP170, MRPL42, LDB1, POC1B, LARP7, PRXL2C, MIR2276, PDAP1, AKAP10, G6PC3, EIF3J, MIR4449, MRPL38, LYST, CYC1, CXXC1P1,
LTC4S, AAR2, EIF3C, CDKL5, DGUOK, ABL1, HEXD, DLG5, PCCB, CXXC1, CDK11A, FXYD3, FBXO4, MRPL21, MED7, KCNC3, FIMP1, AMIGO2, H3C7, ALDH1A2, DOCK4, LCAT, CDHR1, CAMLG, MIR718,
ARSH, BCAM, FBXO41, ZFTA, ORMDL3, C4BPB, ADAMTS8, BCL2L12, CDC40, NDUFA10, CCL22, NDE1, NR6A1, IER3, DDX5, ABCC1, CYB5D1, EIF4EBP1, HTATIP2, COX6C, PPP1R3C, IER3IP1, NOTCH1, MIR4658, CCDC88A,
ETV3, ECD, FNDC5, HRK, MRPS5, KIZ, CDC42EP5, MIR4297, MUC17, C14orf93, MMP25, FKRP, HGSNAT, MAN2B1, GSPT2, MMP10, COMMD1, PCOTH, GEMIN7, LRRC61, METTL21A, GTF2H2C_2, PGC, NOXO1, MRPL55,
B3GAT3, LOC286359, MTCH2, CDK5, DAP3, NSUN3, MIR3185, LOC285626, CYP8B1, MAGEB3, DMBX1, GARIN3, HNRNPR, PIK3R2, KLHL25, LOC100272217, GNL3, MAN1A2, CLCNKB, FAHD2A, MAN2A2, ORM1, METTL3, FAM117B, MAP2K7,
RETREG3, GYPE, ARID3C, C3orf36, NSUN7, PLAAT3, FUZ, PIGF, BRAF, CASTOR2, CIAO2A, FBXO21, NRARP, CCDC88C, BUB1, IL18BP, CACNA1C, AURKAIP1, AHDC1, ARRDC4, GOLM1, NMD3, ESYT2, FAM111B, ANXA3,
NPY1R, LPAR1, NDUFB11, GPR132, D2HGDH, CASC15, CIROZ, LSM14A, NKX2-1, LOC148709, COX4I1, CEP295, ACVR1, CCDC169, PCSK1, NDC1, CC2D1A, ACAP1, FBXO17, LOC100289230, MIR27A, ARHGAP45, PKMYT1, MAP3K3, CD164,
MIR615, KIF16B, FGF8, HEYL, GABARAPL2, PPM1B, LPAR2, MIR2116, NOS1AP, HDAC2, MEGF9, MARK3, DMRT2, MDM4, BTLA, LRRC23, SHFL, LRRC8B, KCNK7, GINS2, LTBR, TASL, FAM81A, ACY1, IFI16,
MIS18A, C16orf89, NALF1, HLX, PIAS1, CCZ1, LOC100507140, CCDC6, C11orf86, PPP1R27, MARCHF4, B4GALT3, BDP1, MEGF8, DIRC1, FXR2, NCOA4, ADRA2B, DOT1L, ERI2, LOC653160, POPDC2, GBA2, MIR141, GHDC,
ITLN1, NUCB2, ACTL8, PAK5, NAPG, C9orf50, DCBLD1, BANP, GRAP2, LAMTOR4, ATP8B1, HSD17B12, ANKRD39, MOCOS, MRGBP, MOCS1, ORC5, ADAP1, CPNE4, CAMTA1, CARF, KCNMB4, DBNDD2, KANSL2, OPN5,
LIG1, NUDT22, DHX9, MRGPRX4, MIR1180, GALE, NEDD4, AGMAT, ERCC8, DEF6, MIR4756, ITGAV, PGAM1, ZBED11, PHACTR4, ARX, PCSK2, LOC100240735, ACAT2, NGB, IGSF11, BTG1, PLEKHG6, F11R, LRRC10B,
NFRKB, FSTL3, EVI2B, ACE, MRPL19, EIF1AD, HNRNPDL, MEF2B, GPR39, HMGXB4, C11orf21, NFKB1, EPN2, DDI2, COL13A1, CCNG1, DYRK1B, ATF1, PIGZ, NUMB, ABHD8, PMS2P4, CDC42EP2, NDUFAF5, CNKSR1,
CAPRIN1, GMFB, GATA3, MIR4763, AMZ1, HELLS, MCRIP1, PBXIP1, CPSF6, LMF1, ADM2, METTL9, MIR563, OS9, MFSD6L, GPSM3, ORC1, DBR1, EIF1AX, LOC100130987, IFITM2, CYSTM1, POLRMT, MIR335, PEF1,
MARK4, MRPS14, CCDC127, CPZ, DERA, KISS1R, ERO1B, C2CD4C, GDPGP1, FBXL3, PAK6-AS1, RIPOR3, CP, PC, EDARADD, LRRC42, ANKS1A, MIR4536-1, INPP5A, CORO7, KATNAL1, CTDSPL, KCNJ9, LOC100507577, B3GNT6,
EXOSC8, MIR4443, OR4C45, ANGPT1, DCLK2, CALN1, MIR4275, PITPNB, MAP1LC3B2, DTD2, ATP6V1G2, HYKK, LOC728752, PRORP, MLXIPL, ISLR2, DIABLO, MCCD1, ERRFI1, HDAC8, DHX16, IL18, P2RY8, PLAT, PNMA8A,
IL4I1, CAPN15, CLEC3B, MIR3610, SRARP, MOB1A, FKBP9, CBX2, MTHFSD, MTMR1, PHKG1, LINC00460, FOXN4, CD44, INTS5, KNL1, CKAP4, AMACR, ATP6V1C2, BRD1, MDM2, LURAP1L, MET, IRAK1BP1, APLN,
LRRC4B, ERLIN1, FAM222A, C1orf56, G6PD, PGPEP1L, C17orf107, GJC1, AVP, CKLF-CMTM1, CDK14, FUT5, PIGV, ARL14EP, MRNIP, C8orf58, FSIP2, PLK2, HMCES, CXCL12, HOXC10, CEP104, MIB2, EVA1A, CYP1A1,
NR1D1, DDO, RUBCN, CDK2AP2, MTMR10, CIT, MATN4, RIPOR1, MSX2, HSPBP1, LINC00619, MIR1245A, ADCY9, ABCC3, AP1B1, CHRNA5, IMP4, LMO3, FSCN1, ISY1-RAB43, C1orf54, LCP2, ANKRD18DP, BTBD18, NFE2L1,
MEGF11, IL17RE, DMTN, LINC00309, KRT7, MRPS27, HBQ1, LDHB, HSBP1L1, LAMC3, HIF1A, AFMID, PCDHGA3, GRPEL2, GNAO1, MIPOL1, MIR4322, NEUROG2, BMAL1, GPR156, OLFM2, GSAP, MIR1279, CCDC43, NKAP,
MIR215, GPKOW, ARV1, CYSLTR1, MIR4321, PATJ, HSF1, LOC100128682, IPPK, DGCR8, MRPS26, DNM3OS, GPRASP3, CUL4B, CCDC57, LOC286367, NEXMIF, AHSA1, LOC1720, FBXL18, GDF15, PHAX, PIK3R6, GFAP, CCNQ,
DNASE1L1, DPM1, APOA2, MEX3B, CAPN7, PCMT1, MAP3K6, PIP4K2A, C19orf53, HAL, ASH2L, MCUR1, KAT2A, LCORL, ACTR3, KLHL14, FNDC8, EPHB1, COX7C, NOTCH2NLA, PLK4, EFCAB6, DPP10, LY9, ATXN1L,
CDCA4, DARS1, EIF3A, DNALI1, NUP107, FGF21, DUSP5, DND1, GNA15, WHRN, NEK10, P2RY13, LINC01558, ANKZF1, PEX5, GALM, FAM219B, MLH1, GPX2, HIGD2A, FADS2, LIPG, FST, ISM1, GAB1
